peroxisomal membrane
Bos taurus, Gene Ontology annotations

The lipid bilayer surrounding a peroxisome.

Identifier: GO:0005778
Synonyms: peroxisome membrane
Parent terms: is a microbody membrane; part of peroxisome
Aspect: cellular component
Evidence codes: IBA biological aspect of ancestor; IEA electronic annotation; ISS sequence or structural similarity

Genes annotated directly (13):
- ABCD2 (ATP binding cassette subfamily D member 2): is active in, IBA; IEA | located in, IEA
- ABCD4 (ATP binding cassette subfamily D member 4): is active in, IBA
- ATAD1 (ATPase family AAA domain containing 1): located in, ISS; IEA
- DHRS7B (dehydrogenase/reductase 7B): located in, IEA; ISS
- GNPAT (glyceronephosphate O-acyltransferase): is active in, IBA | located in, IEA; ISS
- PEX11A (peroxisomal biogenesis factor 11 alpha): is active in, IBA | located in, IEA; ISS
- PEX11B (peroxisomal biogenesis factor 11 beta): located in, IEA | is active in, IBA
- PEX12 (peroxisomal biogenesis factor 12): is active in, IBA | located in, IEA; ISS
- PEX26 (peroxisomal biogenesis factor 26): is active in, IEA | located in, IEA
- PEX3 (peroxisomal biogenesis factor 3): located in, IEA; ISS | is active in, IBA
- PEX5 (peroxisomal biogenesis factor 5): is active in, IBA
- TMEM135 (transmembrane protein 135): is active in, IEA | located in, ISS; IEA
- TMEM35A (transmembrane protein 35A): located in, ISS; IEA

Genes annotated directly: located in, IEA (18):
- TRIM37 (tripartite motif containing 37)
- ACBD5 (acyl-CoA binding domain containing 5)
- LOC101903586 (peroxisomal membrane protein 11A-like)
- SLC25A17 (solute carrier family 25 member 17)
- NBR1 (NBR1 autophagy cargo receptor)
- RAB8B (RAB8B, member RAS oncogene family)
- FAR1 (fatty acyl-CoA reductase 1)
- MPV17L (MPV17 mitochondrial inner membrane protein like)
- PEX14 (peroxisomal biogenesis factor 14)
- PEX2 (peroxisomal biogenesis factor 2)
- SYT7 (synaptotagmin 7)
- PNPLA8 (patatin like phospholipase domain containing 8)
- DECR2 (2,4-dienoyl-CoA reductase 2)
- PEX1 (peroxisomal biogenesis factor 1)
- A0AAF6YN83
- PEX10 (peroxisomal biogenesis factor 10)
- PJVK (pejvakin)
- ABCD3 (ATP binding cassette subfamily D member 3)

Genes annotated directly: is active in, IBA | located in, IEA (6):
- PEX6 (peroxisomal biogenesis factor 6)
- A0A3Q1MFZ9
- SLC27A2 (solute carrier family 27 member 2)
- PXMP2 (peroxisomal membrane protein 2)
- PXMP4 (peroxisomal membrane protein 4)
- PEX11G (peroxisomal biogenesis factor 11 gamma)

Genes annotated directly: is active in, IBA | located in, ISS; IEA (6):
FAR2, FIS1, HMGCR, PEX13, PEX16, PEX19
